ZM 241385
Homo sapiens, Probes & Drugs

Targets (15):
- ADORA1 (adenosine A1 receptor): inhibitor, antagonist; biochemical pActivity 6.35; cellular pActivity 6.39
- ADORA2A (adenosine A2a receptor): inhibitor, antagonist; biochemical pActivity 8.95; cellular pActivity 8.9
- ADORA2B (adenosine A2b receptor): inhibitor, antagonist; biochemical pActivity 7.35; cellular pActivity 7.32
- ADORA3 (adenosine A3 receptor): antagonist; biochemical pActivity 6.13; cellular pActivity 6.15
- ALDH1A1 (aldehyde dehydrogenase 1 family member A1): biochemical pActivity 5.65
- CYP1A2 (cytochrome P450 family 1 subfamily A member 2): biochemical pActivity 4.5
- CYP2C9 (cytochrome P450 family 2 subfamily C member 9): biochemical pActivity 4.4
- CYP2D6 (cytochrome P450 family 2 subfamily D member 6 (gene/pseudogene)): biochemical pActivity 5.0
- CYP3A4 (cytochrome P450 family 3 subfamily A member 4): biochemical pActivity 4.8
- FFP: biochemical pActivity 4.25
- HSD17B10 (hydroxysteroid 17-beta dehydrogenase 10): biochemical pActivity 4.5
- LEF: biochemical pActivity 4.5
- MAPK1 (mitogen-activated protein kinase 1): biochemical pActivity 4.4
- SMN1 (survival of motor neuron 1, telomeric): biochemical pActivity 5.0
- TMEM97 (transmembrane protein 97): biochemical pActivity 5.97
